PMC7210546 F1
Homo sapiens, Enrichr library PFOCR Pathways 2023

Study: PMC7210546
Set type: genes read from a pathway figure of a published paper
Resource: https://pfocr.wikipathways.org/

Genes (13):
- TLR8 (toll like receptor 8)
- TLR5 (toll like receptor 5)
- TRAF6 (TNF receptor associated factor 6)
- TIRAP (TIR domain containing adaptor protein)
- IRF3 (interferon regulatory factor 3)
- TLR9 (toll like receptor 9)
- TLR2 (toll like receptor 2)
- MYD88 (MYD88 innate immune signal transduction adaptor)
- TLR6 (toll like receptor 6)
- TLR7 (toll like receptor 7)
- MAK (male germ cell associated kinase)
- TLR1 (toll like receptor 1)
- TLR4 (toll like receptor 4)
